B4GALT1-AS1 (B4GALT1 antisense RNA 1)
Homo sapiens, LncTarD

Positively regulated targets (4):
- YY1AP1 (YY1 associated protein 1): Osteosarcoma, cell stemness(+);cell migration(+);chemoresistance(+); Colon cancer, interact with protein, cell stemness(+);cell migration(+);cell invasion(+);epithelial to mesenchymal transition(+); PMID 30182452, 30912138
- FOXA1 (forkhead box A1): Sepsis-induced acute kidney injury<U+00A0>, ceRNA(miR-96), apoptosis process(+); PMID 32342116
- ELAVL1 (ELAV like RNA binding protein 1): Osteosarcoma, interact with protein, cell stemness(+);cell migration(+);chemoresistance(+); PMID 30182452
- SOX9 (SRY-box transcription factor 9): Non-small cell lung cancer, ceRNA(miR-30e), cell growth(+);cell proliferation(+); PMID 33014162
